Organism: Homo sapiens
Source: Harmonizome dataset COMPARTMENTS Curated Protein Localization Evidence Scores
Set type: cellular component
Association: protein-cellular component associations by integrating evidence from manual literature curation
Measurement: association by literature curation

Genes (38):
LSM11, PHF5A, PRPF31, SNRPN, SNRPB, SNRPC, SNRPA, SNRPF, SNRPG, SNRPE, LSM10, SNRNP70, LSM6, SNRPD3, SNRPD2, SNRPD1, ARFGEF1, SF3B3, SNRNP200, PPIH, RRP9, PRPF8, LSM4, SF3A2, SLU7,
SNRPA1, PRPF4, PRPF6, SNRNP40, GEMIN4, SNRPB2, DDX23, CD2BP2, TGS1, LUC7L3, LUC7L2, LUC7L, PRPF3

Set: small nuclear ribonucleoprotein complex
A complex composed of RNA of the small nuclear RNA (snRNA) class and protein, found in the nucleus of a eukaryotic cell. These are typically named after the snRNA(s) they contain, e.g. U1 snRNP or U4/U6 snRNP. Many, but not all, of these complexes are involved in splicing of nuclear mRNAs. (Gene Ontology, GO_0030532)
